# XPNPEP3

Organism: Homo sapiens
Source: miEAA, NPInter mature

microRNAs (62):
hsa-miR-100-3p, hsa-miR-101-3p, hsa-miR-1226-3p, hsa-miR-1228-3p, hsa-miR-125a-3p, hsa-miR-1260a, hsa-miR-127-3p, hsa-miR-1302, hsa-miR-150-3p, hsa-miR-17-3p, hsa-miR-181a-3p, hsa-miR-181b-5p, hsa-miR-181c-3p, hsa-miR-181d-5p, hsa-miR-185-3p, hsa-miR-1911-3p, hsa-miR-2052, hsa-miR-214-3p, hsa-miR-2355-5p, hsa-miR-29a-3p, hsa-miR-29b-2-5p, hsa-miR-29c-3p, hsa-miR-31-3p, hsa-miR-31-5p, hsa-miR-3125,
hsa-miR-3190-5p, hsa-miR-320a-3p, hsa-miR-320b, hsa-miR-320c, hsa-miR-320d, hsa-miR-323a-3p, hsa-miR-329-3p, hsa-miR-362-3p, hsa-miR-367-3p, hsa-miR-376c-3p, hsa-miR-377-3p, hsa-miR-4262, hsa-miR-4272, hsa-miR-4275, hsa-miR-4291, hsa-miR-4298, hsa-miR-4327, hsa-miR-448, hsa-miR-495-3p, hsa-miR-499a-3p, hsa-miR-500b-5p, hsa-miR-504-5p, hsa-miR-532-3p, hsa-miR-545-3p, hsa-miR-548d-3p,
hsa-miR-562, hsa-miR-603, hsa-miR-606, hsa-miR-649, hsa-miR-657, hsa-miR-664a-3p, hsa-miR-668-3p, hsa-miR-7-2-3p, hsa-miR-759, hsa-miR-761, hsa-miR-767-3p, hsa-miR-802
